InterPro Predicted Protein Domain Annotations
Organism: Homo sapiens
Source: Harmonizome
Protein domains predicted for gene products based on sequence similarity to known domain signatures

Glycoside hydrolase, family 1: GBA3, KL, KLB, LCT, LCTL
Eukaryotic translation initiation factor 4E binding: EIF4EBP1, EIF4EBP2, EIF4EBP3
COMPASS complex Set1 subunit, N-SET domain: SETD1A, SETD1B
Ubiquitin/SUMO-activating enzyme ubiquitin-like domain: UBA2
Hypoxia induced protein, domain: HIGD1A, HIGD1B, HIGD1C, HIGD2A
RNA-recognition motif (RRM) Nup35-type domain: NUP35
Protein-tyrosine phosphatase receptor IA-2 ectodomain: PTPRN, PTPRN2
tRNA-specific 2-thiouridylase: TRMU
Transient receptor potential channel, canonical 7: TRPC7
Interleukin-27 alpha: IL27
Transcription factor TFIIB: BRF1, BRF2, GTF2B
Rho-associated protein kinase 1: ROCK1
Codanin-1, C-terminal domain: CDAN1
Pericentrin/AKAP-450 centrosomal targeting domain: AKAP9, PCNT
N-lysine methyltransferase See1-like: EEF1AKMT2
Transient receptor potential channel, vanilloid 6: TRPV6
Atrophin-like: ATN1, RERE
DNA ligase, ATP-dependent, N-terminal: LIG1, LIG3, LIG4
RAI1-like: DXO
WAP four-disulfide core domain protein 10A: WFDC10A
siRNA-mediated silencing protein NRDE-2: NRDE2
Ribosomal protein L14: RPL14
DFDF domain: EDC3, LSM14A, LSM14B
Succinate dehydrogenase/fumarate reductase iron-sulphur protein: SDHB
Voltage-dependent calcium channel, gamma-1 subunit: CACNG1
K Homology domain, type 2: RPS3
Ornithine/putrescine carbamoyltransferase: OTC
DNA/RNA-binding domain, Est1-type: SMG5, SMG6, SMG7
Ribosomal protein S2, flavodoxin-like domain: MRPS2, RPSA
Uncharacterised protein family, CD034/YQF4: SMIM14
